Organism: Homo sapiens
Source: SMPDB, Enrichment Map gene sets

Genes (31):
- ATP1A1 (ATPase Na+/K+ transporting subunit alpha 1)
- ATP1A2 (ATPase Na+/K+ transporting subunit alpha 2)
- ATP1A3 (ATPase Na+/K+ transporting subunit alpha 3)
- ATP1A4 (ATPase Na+/K+ transporting subunit alpha 4)
- ATP1B1 (ATPase Na+/K+ transporting subunit beta 1)
- ATP1B2 (ATPase Na+/K+ transporting subunit beta 2)
- ATP1B3 (ATPase Na+/K+ transporting subunit beta 3)
- ATP1B4 (ATPase Na+/K+ transporting family member beta 4)
- CLCNKA (chloride voltage-gated channel Ka)
- FXYD2 (FXYD domain containing ion transport regulator 2)
- NR3C2 (nuclear receptor subfamily 3 group C member 2)
- SCNN1A (sodium channel epithelial 1 subunit alpha)
- SCNN1B (sodium channel epithelial 1 subunit beta)
- SCNN1D (sodium channel epithelial 1 subunit delta)
- SCNN1G (sodium channel epithelial 1 subunit gamma)
- SLC12A1 (solute carrier family 12 member 1)
- SLC12A3 (solute carrier family 12 member 3)
- SLC12A6 (solute carrier family 12 member 6)
- SLC14A2 (solute carrier family 14 member 2)
- SLC1A1 (solute carrier family 1 member 1)
- SLC22A2 (solute carrier family 22 member 2)
- SLC22A6 (solute carrier family 22 member 6)
- SLC38A4 (solute carrier family 38 member 4)
- SLC3A1 (solute carrier family 3 member 1)
- SLC3A2 (solute carrier family 3 member 2)
- SLC6A20 (solute carrier family 6 member 20)
- SLC7A5 (solute carrier family 7 member 5)
- SLC7A6 (solute carrier family 7 member 6)
- SLC7A7 (solute carrier family 7 member 7)
- SLC7A8 (solute carrier family 7 member 8)
- SLC7A9 (solute carrier family 7 member 9)

Pathway: Blue Diaper Syndrome
Identifier: SMP0000583
